Organism: Homo sapiens
Source: Enrichr library Jensen TISSUES
Set type: genes or proteins expressed in a tissue or cell type
Resource: http://tissues.jensenlab.org/

Genes (15):
CTSL NAT9 DBI DZIP1 CPA2 NRSN1 LRRC25 TMC1 GPAT3 CTRL RREB1 ATP6V1G3 ATP6V1G1 PLLP ATP6V1G2

Gene set: Posterior_midgut
